Compound: GSK-3β inhibitor 12
Species: Homo sapiens
Database: Probes & Drugs

Targets (4):
- MAPT (microtubule associated protein tau): biochemical pActivity 5.75
- PKM (pyruvate kinase M1/2): biochemical pActivity 4.4
- ALDH1A1 (aldehyde dehydrogenase 1 family member A1): biochemical pActivity 4.6
- HTT (huntingtin): biochemical pActivity 4.75
